# ZBTB39 (zinc finger and BTB domain containing 39)

Organism: Homo sapiens
Source: ChEA3 tissue library, heart
Content: genes co-expressed with the factor in samples of this tissue

Co-expressed genes (300):
PRIM1, RP11-501C14.7, GPR19, FOLR1, CIT, CSNK2A2, NEMP1, NKX3-1, GPR50, RRM2, LYPD6, LSM12P1, ENO1P2, SKA1, SENP1, BNIP3P27, DRC2, ATP6V0A2, BMPER, TET3, STOX1, NRP2, ZFHX2, JTBP1, RPS3AP34,
HASPIN, CTC-421K24.1, BRAP, RFWD3, NUCLEOLINP1, KLF3P1, H2AC16, CBLN2, TRIM71, AFF2, SYT10, VN1R81P, RPS3AP43, GPR179, GINS1, PABPC1P1, H2AZ1, DCLRE1B, KRT18, AMER3, INSM1, CASP2, RAD51AP1, RP11-175P13.3, GLI2,
EPHB2, POLE, ISL1, BTF3L4, SP1, ZNF93, RFC5, RP11-107F6.4, NPAS4, ACTL8, ENPP7P5, OTX1, CBX5, SLC2A3, SLC6A2, CDC6, C1orf226, LAMA1, TBL1Y, CTCF, RP11-62J1.3, FAM89A, BRPF3, LRIG3, NOS1AP,
FSHR, DTL, RP11-567G24.1, CEP72, MCM10, URB2, SAP130, RP11-8P13.1, DDIAS, AGKP1, RFC3, PRDM1, NUP214, AC008264.4, RPS12P27, SRSF3, SGPL1, HIC2, CTTNBP2, PGLYRP4, LRRN1, MINAR1, ALG8, KIF4A, RPS6P25,
CSRP2, NCAPH, SRSF2, SLC16A9, CSE1L, RP5-864K19.6, RSL24D1P8, PROM1, NUP155, SLC35B4, ARSDP1, ESPL1, SETP10, SALL1, EZH2, AP000563.2, RP11-792A8.3, RP11-551G24.2, ZNF92, ANKRD61, ARHGAP19-SLIT1, ZNF280B, GLI3, NETO1, ZSWIM6,
FGD6, MCM8, LEF1, UGT3A2, CDC25A, TMEM88, FAM234B, KDM6A, RP11-8H2.1, RP11-487I5.4, NUP50, SCAF4, PHGDH, ALX1, RP11-615I2.3, CHST11, LRRC4, PSTPIP2, CHEK1, RP11-201O14.2, RNFT2, EDARADD, ZNF134, NR6A1, ZSCAN25,
PPP1R10, DUSP6, PSPC1, CCDC77, EXO1, PCDH7, CPAP, MASTL, CYP2T1P, RP11-201O14.1, STIL, RPL36AP15, FBXO5, ZNF473, CCNJ, TPM3P9, DCDC2B, RP11-627K11.3, ZNF124, SLBP, PSTK, AC009014.3, KIF24, MAT2A, CNOT1,
HACD3, FANCD2, ZNF695, NUP153, FZD5, ZNF571, JAG1, RP11-129B9.1, FBXL14, RP11-598P20.3, SLC5A7, RAD54L2, RP11-325L12.5, RP4-800M22.2, RP11-95J11.1, ITLN2, MAK, SINHCAF, ZC4H2, WFDC2, NOL4, COL2A1, SLC10A4, USP42, KIF23,
RPL6, HJURP, TBX4, E2F8, GRHL2, ZNF608, PLPPR5, ZNF85, RP11-589M4.4, LOC102724560, TOX3, EP400, TXNP5, ZNF415P1, RP11-43D4.2, KMT2D, PSMC3IP, PAICS, DDX55, OR7E7P, ZKSCAN2, SPDYE22P, HEATR6, KIF18A, RNF34,
AJUBA, SPDL1, FIRRM, RAN, RBM12, CDC45, NEO1, HMGXB4, AC021876.4, LRRTM1, GGT3P, ATP5MFP6, RDH12, TTLL4, NKAIN1, RP11-139K1.2, BAZ1B, RPS2P41, ODC1, MTND2P40, ACVR2B, ARID1A, TIMELESS, CDCA3, PRSS1,
PHC1P1, PRKD1, RP1-145M24.1, PLPPR4, AUNIP, DLEU7, POLR3B, MED13L, TAC3, KB-1907C4.2, MASP2, POM121C, SMARCD1, JADE3, RP11-90D4.4, FANCA, SRSF7, CACNG4, KANSL2, CRKL, XKR5, GINS2, SMC1A, CAPN13, RP11-330L19.2,
DPY19L2P5, RP11-820K3.4, DDX18, RSL24D1P3, BRIP1, PAQR8, SPATA46, DCAKD, SDK2, UGT3A1, INHBE, CHAF1B, DNAJC19P8, CSRNP2, CBL, CDC25C, SFPQ, IKZF4, SKA3, RBBP8, KCNA1, ZNF35, DUSP12, SEPTIN3, CCNB2
